Gene set: PMC7911265 F4
Species: Homo sapiens
Database: Enrichr library PFOCR Pathways 2023
Study: PMC7911265
Set type: genes read from a pathway figure of a published paper
Resource: https://pfocr.wikipathways.org/

Genes (14):
- ADA (adenosine deaminase)
- ANPEP (alanyl aminopeptidase, membrane)
- CDA (cytidine deaminase)
- DPYD (dihydropyrimidine dehydrogenase)
- GDA (guanine deaminase)
- GMPS (guanosine monophosphate synthase)
- MCEE (methylmalonyl-CoA epimerase)
- MMUT (methylmalonyl-CoA mutase)
- MPST (mercaptopyruvate sulfurtransferase)
- PNP (purine nucleoside phosphorylase)
- PNP2
- QDPR (quinoid dihydropteridine reductase)
- TYMP (thymidine phosphorylase)
- UPP2 (uridine phosphorylase 2)
